Disease: Ehlers-Danlos syndrome, arthrochalasia type
Species: Homo sapiens
Database: GenCC gene-disease validity submissions
Identifier: MONDO:0007525

Genes (2):
- COL1A1 (collagen type I alpha 1 chain): strong (autosomal dominant, Genomics England PanelApp); strong (autosomal dominant, Labcorp Genetics (formerly Invitae)) PMID:1867198 PMID:2767050; supportive (autosomal dominant, Orphanet) PMID:1867198 PMID:9295084; definitive (autosomal dominant, G2P) PMID:3082886 PMID:9295084
- COL1A2 (collagen type I alpha 2 chain): strong (autosomal recessive, Labcorp Genetics (formerly Invitae)) PMID:1556139 PMID:1577745; supportive (autosomal dominant, Orphanet) PMID:8071956 PMID:9295084
